microRNA set: GO0006734 nadh metabolic process
Species: Mus musculus
Database: miEAA, miRWalk GO mature

microRNAs (10):
- mmu-miR-103-3p
- mmu-miR-124-3p
- mmu-miR-206-3p
- mmu-miR-23b-3p
- mmu-miR-24-3p
- mmu-miR-340-5p
- mmu-miR-34b-5p
- mmu-miR-425-5p
- mmu-miR-541-5p
- mmu-miR-743a-3p
